Therapeutic Target Database, successful target

Drugs by highest clinical status
Approved: Recombinant Factor IX (modulator); Emicizumab (modulator)
Phase 3: CSL-654 (modulator); RG6013; AMT-061; Fidanacogene elaparvovec; Mim8
Phase 2: TTP889 (inhibitor)
Phase 1/2: AMT-060 (modulator); SB-FIX
Phase 1: AAV2-hFIX16 (modulator); N9-GP (modulator); RG6512
Discontinued in Phase 3: RB-006 (inhibitor); Trenonacog alfa (modulator)
Discontinued in Phase 1: SB 249417
Terminated: Draculin (modulator)
Investigative: Factor IX-XTEN (modulator); F-9TG (modulator); 4-Phenyl-benzo[b]thiophene-2-carboxamidine (inhibitor); PMID20121197C57 (inhibitor); 6-Benzyloxybenzo[b]thiophene-2-carboxamidine (inhibitor); MOD-3012 (modulator); 5-Benzyloxy-benzo[b]thiophene-2-carboxamidine (inhibitor); MG-1104 (modulator); 4-Benzyloxybenzo[b]thiophene-2-carboxamidine (inhibitor); BNP-FIX (modulator); 4-iodobenzo[b]thiophene 2-carboxamidine (inhibitor); Gamma-Carboxy-Glutamic Acid (inhibitor); RAZAXABAN (inhibitor)

Function: Factor IX is a vitamin K-dependent plasma protein that participates in the intrinsic pathway of blood coagulation by converting factor X to its active form in the presence of Ca(2+) ions, phospholipids, and factor VIIIa.
EC number: EC 3.4.21.22
Class: Peptidase
Synonyms: Plasma thromboplastin component; PTC protein; Factor IX; Christmas factor
Gene: F9
Target: Coagulation factor IX (F9)
